Set: ifngr2
Organism: Homo sapiens
Source: Harmonizome dataset GeneRIF Biological Term Annotations
Set type: biological term
Association: gene-biological term associations from literature-supported statements describing functions of genes
Measurement: association by literature curation
interferon gamma receptor 2 (interferon gamma transducer 1). This gene (IFNGR2) encodes the non-ligand-binding beta chain of the gamma interferon receptor. Human interferon-gamma receptor is a heterodimer of IFNGR1 and IFNGR2. Defects in IFNGR2 are a cause of mendelian susceptibility to mycobacterial disease (MSMD), also known as familial disseminated atypical mycobacterial infection. MSMD is a genetically heterogeneous disease with autosomal recessive, autosomal dominant or X-linked inheritance. [provided by RefSeq, Jul 2008] (NCBI Entrez Gene Database, 3460)

Genes (3):
IFNGR1 IFNGR2 IFNG
